Set: PILARALISIB
Species: Homo sapiens
Database: Harmonizome dataset DGIdb Drug Targets 2026
Link: https://dgidb.org/results?searchType=drug&searchTerms=PILARALISIB
Set type: drug
Association: protein-drug associations by data aggregation and curation
Measurement: association by data aggregation

Genes (17):
PIK3C2G, PIK3C2B, PIK3C2A, PIK3R6, PIK3R4, PIK3R1, PIK3R3, PIK3R5, PIK3R2, PIK3C3, PIK3CD, PIK3CB, PIK3CA, PTEN, PIK3CG, ERBB2, BRAF
